Organism: Macaca mulatta
Source: Gene Ontology annotations
Aspect: molecular function
Evidence codes: IEA electronic annotation

Genes annotated directly: enables, IEA (4):
LPCAT4, MBOAT1, LPCAT3, MBOAT2

GO term: 1-acylglycerophosphoserine O-acyltransferase activity
Catalysis of the reaction:a 1-acyl-sn-glycero-3-phospho-L-serine + an acyl-CoA = a 1,2-diacyl-sn-glycero-3-phospho-L-serine + CoA.
Identifier: GO:0106263
Parent terms: is a acyltransferase activity, transferring groups other than amino-acyl groups
